Gene list: 15140256-Table1
Species: Homo sapiens
Database: Harmonizome dataset GeneSigDB Published Gene Signatures
Study: PMID:15140256
Link: http://genesigdb.org/genesigdb/signaturedetail.jsp?signatureId=15140256-Table1
Set type: PubMedID
Association: gene-PubMedID associations by PubMedID of publication reporting gene signature
Measurement: association by data aggregation

Genes (30):
ANXA11, ANXA4, BUB1B, CCNE1, CCNG1, CDC5L, CDK10, CDKN2A, CEACAM1, DRG2, ERCC2, FURIN, HLA-DPA1, HLA-DQA1, LIMK2, MAP2K2, MAP3K10, MAPK8, MLH1, MMP14, MMP3, MSH3, MTA1, MTF1, PPP1CB,
PPP2R1B, PTPN9, SPARC, STAT3, STAT5B
